ZNF165 (zinc finger protein 165)
Homo sapiens, ChEA3 tissue library, endocrine glands

Content: genes co-expressed with the factor in samples of this tissue

Co-expressed genes (300):
C1QTNF12, RPL36AP41, DUSP14, ARL14, CT45A11P, DNAAF8, CTD-3162L10.5, ERAS, IL36R, RP11-536P16.2, RP11-446E9.1, TP53BP2, TSSK1A, RPS20P33, HMGB1P19, GSTA8P, VN1R108P, PNLIPRP2, RPL7L1P2, MTCO1P55, RP11-676B18.2, AC007237.2, SPINK8, CTD-2218K11.3, RP11-345J4.1,
RP6-149D17.1, DUXAP3, RP11-281P11.1, ELOBP4, ERRFI1, PCMTD1P3, GPR50, HGFAC, RP11-101E5.7, RP11-569D9.5, RP11-193I22.2, RP11-274J7.3, RP11-310H4.6, RP11-269G24.8, MTCO3P45, TENT5B, GNRH2, RP5-1056L3.3, CH17-184J24.1, MTND6P18, OTOF, NTS, MAP6D1, GGTA2P, NXPE1,
RP11-14C10.2, RP11-143H17.1, CDK7P1, CTB-1048E9.7, MTND5P16, RP11-49K24.9, MTND3P16, EMP1, DAP3P2, MTCO3P16, RP3-401D24.1, CLEC4D, RP11-73B8.2, RP11-124G5.2, RP11-111F5.6, SF3A1, UPF3B, CTB-23I7.3, CCER2, UTP14C, SPMAP2L, DFFBP1, SPIN3, B3GNTL1P1, CLRN3,
ZNF723, HNRNPRP1, LONRF3, PA2G4P4, THAP8, LGALS14, CEP63, RP11-8L18.2, RP11-218C23.1, RP11-214J9.1, KLF6, NUDT18, ARC, THAP5P1, GRIP1, CLDN6, BMP2, CRIPTOP6, RP6-159A1.2, RTL9, HMGB1P21, ITPKC, NELFE, RP11-58A17.2, ERVFRD-1,
ATP6V0A4, THAP11, CCDC121, FRG1GP, DDO, SETP16, NKAIN3, SPINK2, EPHX3, RP11-51L5.5, GBP1, EXOC1, FAM193A, RP11-420O16.2, TRH, MTCO1P51, KRT18P65, CSRNP1, AC138645.2, ACY3, ATF4P3, XAGE5, TPPP2, AC005094.2, IL33R,
HIGD1B, RPL21P119, AC006116.27, CTNNA2, GCKR, UBE2V2P1, NECAB1, FKBPL, PAGR1, APOOP5, TAF1B, CDHR2, EI24P1, KRT16P3, RP11-1082I11.2, SKP1P3, SLC25A14P1, FKBP9P1, LHCGR, TLK2P1, KRT18P16, STRA8, RP11-726G23.12, EZHIP, KRT18P25,
CCL3L1, SEPTIN10P1, KRT18P38, CTD-2132H18.5, AK4P6, ZSCAN5B, KRT18P55, OTX2, RP1-321E8.5, KRT18P46, TRIM60P13, NUCKS1P1, MEIOB, MXRA5Y, RP11-330C7.3, SYNE1, OR2R1P, SP6, RP11-292B8.2, DGKD, KATNB1, CLEC14A, TIGD7, TPTE2P3, AC005255.5,
TEX14, ST13P2, RP11-466F5.4, RPL23AP31, RP11-123C21.2, BAG1, GPAT3, PCNAP3, DUSP8P5, WHR1B, RBM46, UTP14A, RP11-50D9.1, SLC25A25, ZSCAN4, AC092718.1, BIK, FABP5P11, NOP56P3, DSTNP5, HMGB1P24, MTND5P13, CLPS, PFN1P12, RPS12P27,
PPIG, TGIF2, UBE2NP1, TRIM71, ENO1P1, CTH, KRT8P33, CRY1, IRF6, SMARCAL1, RPL21P10, EHMT2, CTD-2024I7.1, RP11-191A15.1, MYO1H, OSBPL5, CACFD1, SHLD2P3, ZFAND6P1, BTBD6, PIP4P1, AC005740.4, EID1, RP11-403E24.1, PROM1,
CYCSP45, LIF, SLC67A1-AS, TPRG1L, CCL3, ST13P18, RP11-553L6.3, ABBA01000934.1, RP11-67P15.1, ZC2HC1B, RPL12P37, SNRPGP9, PXDC1, MTND5P29, VN1R1, LARS2, AGPAT5, ZFHX2, OSBPL9P2, IRX5, KDM6B, CYP27B1, OR52T1P, KLHL32, TMEM87B,
HOMER1, SPANXN1, GPAT2, GAST, TCEAL5, ARSDP1, CTAGE12P, RPS16P5, MANEAL, MUC21, RP11-458F8.3, AMD1P1, MRM1, DDX11L2, SRF, MFAP2, RP11-631M6.3, OR9N1P, SPDL1, VCL, PPM1J, RPL17P44, RP11-1396O13.2, TPTE2P4, DNM1P28,
FDX1P1, LDHAL6B, USH2A, EXOSC1, TMEM229A, ABHD10, EID2, RP11-346D6.4, PSMC1P11, GATA5, HSPA1L, RP11-426L16.10, RP11-244H3.4, KNOP1P1, KLF17, UTF1, SDAD1P1, NBPF20, CDK7, AC002366.3, EFNA4, MARCHF8, MTND1P2, CCSER2, PSMA8
